microRNA: hsa-miR-409-3p
Species: Homo sapiens
Database: DIANA-TarBase v9

Targets supported by HITS-CLIP (396):
AARSD1, ABCB7, ABHD2, ABR, ACADVL, ACO1, ACTR2, ADCY6, ADGRB3, AFAP1, AFTPH, AGFG1, AKAP13, ALCAM, ALDH7A1, ALG9, AMIGO1, ANGEL2, ANKRD36C, ANKRD40, ANLN, AP2B1, AP3M2, AP3S1, ARHGAP10,
ARHGAP11A-SCG5, ARHGAP17, ARHGAP32, ARHGAP35, ARHGEF12, ARL8B, ARSJ, ASH1L, ASTN1, ATF7IP, ATL3, ATP2B4, BAK1, BBS2, BCAS3, BICC1, BICRAL, BIVM, BIVM-ERCC5, BLMH, BNIP3L, BRCA1, BRD2, BTBD3, CAB39,
CAMSAP2, CAND1, CANX, CAPRIN1, CAV1, CCDC6, CCT4, CDC14B, CDC42SE2, CDH2, CEP350, CEP76, CEP95, CERS1, CERT1, CHD1, CIAO2A, CKAP5, CLASP2, CLTC, CMSS1, CNOT1, CNOT6L, CNOT9, CNTN2,
COG3, COL1A2, CORO1C, CPEB4, CPS1, CRACDL, CSNK1G1, CTNNA2, DAAM1, DCAF10, DHX29, DIAPH2, DIP2C, DLAT, DNAJA1, DNAJA4, DNAJB1, DOCK9, DOP1A, DSCAM, DYNC1H1, EAF1, ECPAS, ECT2, EGLN1,
ENPP5, ENSG00000258529, ENSG00000285404, ENSG00000288725, EPB41L1, EPC1, EPHA7, EPHB1, ERC2, ERCC5, ETF1, ETNPPL, ETV5, EXOC6B, FBXO21, FBXO5, FBXO8, FEM1B, FEZ1, FKBP5, FLNA, FLT1, FRS2, G6PD, GALNT16,
GALNT3, GAREM1, GDA, GGCX, GINM1, GLCE, GLG1, GLS, GMPS, GNB1, GNPTAB, GORASP2, GPATCH2L, GPI, GRIA4, GRIN2A, GTF3C3, H2AC11, HBP1, HDAC9, HELZ, HERC1, HERC2, HK1, HK2,
HLTF, HMGCS1, HNRNPK, HPS3, HUWE1, ICA1L, IDH1, IGF1R, IGSF1, IL1RAPL1, ILKAP, ING3, INSR, INTS14, IPO7, IQSEC2, ITGA5, ITGA6, KANSL1L, KBTBD3, KCNJ3, KCNMA1, KCTD12, KLHL32, LAPTM4A,
LATS1, LMO4, LRFN5, LRRC28, LRRC8D, LRRN1, LRRTM4, LUZP1, MACF1, MAP1A, MAP1B, MAP3K7, MAP4, MAP7D2, MAPK6, MARCHF6, MARCKSL1, MAST4, MED12, MITF, MMP24, MON2, MRTFB, MSL2, MSMO1,
MTMR2, MXI1, MYH9, NAA50, NAGA, NCKAP1, NDFIP2, NEDD4L, NEGR1, NEK10, NEK7, NELL2, NFAT5, NFATC2, NGEF, NGLY1, NID1, NIPBL, NISCH, NPAT, NR3C1, NRDC, NUFIP2, NUP133, NUP153,
NUP50, NXN, OGA, OXCT1, PAM, PANK1, PBX1, PCBP1, PCDH1, PCDH9, PCNT, PDHX, PDK4, PDXK, PGRMC2, PHC3, PHF3, PHF6, PHLDB2, PIP4K2B, PIP5K1A, PITHD1, PLP1, PLP2, PLXNA4,
PMP22, POGZ, POMT1, PON2, POPDC3, PPM1H, PRKAA1, PRP4K, PRPF3, PSMA3, PSMB7, PTGES3L-AARSD1, PTPN12, PTPN14, PTPRD, PTPRT, QKI, RAB10, RAB2A, RALGAPB, RAP1A, RAPGEF2, RAVER2, RCAN2, RCN2,
RCOR3, RELCH, RFX6, RICTOR, RIMS2, RIMS3, RIOX1, RORA, RORB, RPL31, RPRD1A, RPS29, RYBP, RYR2, SALL1, SBF2, SCAF8, SCARB2, SCG5, SCN3A, SCN4B, SEC22C, SEC23A, SEC24C, SEC31A,
SEC61B, SEC62, SESN1, SFT2D2, SGK1, SH3BGRL3, SH3GL3, SIK2, SKIL, SLC1A1, SLC25A40, SLC30A9, SLC31A1, SLC35F6, SLC35G2, SLC41A3, SLC6A11, SLC71A2, SND1, SNX18, SNX33, SPRED1, SPTBN1, SPTY2D1, SREBF2,
SRSF10, STIM2, STT3A, STXBP5L, SUPT6H, TAC1, TBK1, TCERG1, TDP2, TFAP2A, TFAP4, TFRC, TGFBR1, TGFBR3, TGFBRAP1, THBS1, TIAM1, TJP1, TLK1, TMCC1, TMCC3, TMEM135, TMEM229B, TMEM41B, TOX,
TPR, TRMT1L, TRMT6, TRPC1, TSG101, TTN, TUBGCP3, TXLNA, TXN, UBALD2, UBE2D1, UBE2J1, UBE2M, UBR2, UBR4, USP1, USP31, USP45, UTRN, VCPIP1, VEGFA, VEZF1, VIPR2, VPS13A, VPS13D,
VPS26A, VWF, WASF3, WDR47, WIPI2, XIRP2, XPO1, YTHDF3, YWHAG, YWHAH, ZBTB11, ZBTB33, ZBTB41, ZMYM1, ZMYND11, ZNF141, ZNF431, ZNF451, ZNF697, ZNF92, ZZZ3

Targets supported by HITS-CLIP, PAR-CLIP (13):
CCNY CTCF DEGS1 EFR3A FIBP GATA2 GPBP1 H4C14 KLHL15 MSH6 RAD23B TNRC6C ZHX1

Targets supported by Luciferase Reporter Assay (1):
- FGB (fibrinogen beta chain)

Targets supported by PAR-CLIP (101):
ABHD10, ABHD13, ACP1, ADNP, AKAP1, AP1G1, APPL1, ARID4B, ARMCX5-GPRASP2, BASP1, BLTP3B, BMPR2, BSDC1, CACNA2D3, CALM3, CCNG1, CD164, CDC50A, CDC7, CLIC4, CUX1, DCAF8, DDX21, DDX6, DEK,
DTL, EIF2AK2, EIF4A2, EPHB6, FOXM1, H2BC12, H4C1, H4C13, H4C15, H4C8, HIPK2, HNRNPA0, HOXB8, ID4, IGF2BP1, ITPR3, KANSL1, KCTD15, KDM2A, KIF1A, LEPROT, LRRC8C, LSM11, MAPRE2, MDM4,
MED13, MN1, MRPL33, NAP1L1, NCOA1, NDUFA8, NDUFB10, NDUFS2, NFE2L1, NME1, NPM3, NR2F2, NR3C2, NUCLEOLIN, PAFAH1B1, PHF19, PNISR, PNP, PNRC1, PPP1CC, PPP2CA, PPP2CB, PPP3R1, PTBP3, RACGAP1,
RBMX, RESF1, RPS24, RPS4X, RRP36, SACS, SGPP1, SIRT7, SLBP, SLC25A28, SMNDC1, SPEN, SRSF4, TACC1, TMED7, TNRC6A, TOGARAM1, TTC33, WEE1, WIZ, YWHAB, ZNF146, ZNF223, ZNF267, ZNF367,
ZNF711

Targets supported by qCLASH (1):
AIFM2
